# non neural ectoderm

Organism: Danio rerio
Source: FishEnrichr library Phenotype GeneRIF Predicted zscore
Set type: genes predicted for the term from their co-expression with genes already linked to it

Genes (91):
acvr2ba ajuba akap12b amotl2a apela arf5 asb11 atp2b1a aurka axin1 bmp4 bms1 brd2a ccnd1 cdc25b cdc6 cdt1 chd7 cnot8 ctcf cyp26a1 ddx27 ddx39ab dkc1 dtl
dvl2 elavl1a esco2 etv4 ezh2 fbl fgfr1a foxi1 fzd7b gdf3 gpc4 gspt1l hcfc1a hdac1 her1 her5 her7 hes6 id1 ifitm5 itga5 mapk14a med27 mych nanog
ncapd2 ncaph nipblb nucleolin pnn pou5f3 rac1a rarab rbmx ror2 ruvbl1 ryk sae1 sall4 sfrp1a slc43a1a smad5 smarca4a smo snai1a snu13b snw1 sox11a sox11b sox3
sp1 ssrp1a stm tbp tbx16 tcf3a tdgf1 tp53 ttk uhrf1 vangl2 vgll4l vox vrtn wdr43 yap1
